Organism: Mus musculus
Source: Alliance of Genome Resources disease annotations
Evidence codes: IEA electronic annotation

Associated genes (1):
- Gab1 (growth factor receptor bound protein 2-associated protein 1): implicated via orthology, IEA based on GAB1 (Hsa)

Disease: autosomal recessive nonsyndromic deafness 26
An autosomal recessive nonsyndromic deafness that has material basis in homozygous mutation in the GAB1 gene on chromosome 4q31.
Identifier: DOID:0110484
Synonyms: autosomal recessive deafness 26; AUTOSOMAL RECESSIVE NONSYNDROMIC HEARING LOSS 26; DFNB26
Parent terms: is a autosomal recessive nonsyndromic deafness
